GMPPB (Homo sapiens): relations recorded in curated interaction databases

GMPPB interacts with ATP6V1B2 (BioGRID) [PMID 22863883]; ATP6V1H (BioGRID) [PMID 22863883]; ATXN2L (BioGRID) [PMID 35831314]; BRICD5 (BioGRID) [PMID 33961781]; CCNB2 (IntAct/BioGRID) [PMID 26186194, 28514442, 33961781]; CCNF (BioGRID) [PMID 36114006]; CCS (BioGRID) [PMID 26344197]; CEP76 (BioGRID) [PMID 33961781]; CLEC16A (BioGRID) [PMID 36538041]; CSDE1 (BioGRID) [PMID 22863883]; CSNK1A1 (BioGRID) [PMID 27684187]; DHODH (BioGRID) [PMID 26186194, 33961781]; DIABLO (BioGRID) [PMID 22863883]; DNM2 (BioGRID) [PMID 35831314]; DPPA4 (IntAct/BioGRID) [PMID 32296183]; EEF1A1 (BioGRID) [PMID 26344197]; EEF1A2 (BioGRID) [PMID 26344197]; EGLN3 (BioGRID) [PMID 26972000]; EIF2B5 (BioGRID) [PMID 33961781]; EIF2D (BioGRID) [PMID 26186194, 33961781]; EPB41L5 (BioGRID) [PMID 33961781]; EYA2 (BioGRID) [PMID 27432908]; FKBP1B (BioGRID) [PMID 26344197]; GLOD4 (BioGRID) [PMID 26344197]; GLYCTK (IntAct/BioGRID) [PMID 32296183].
GMPPB interacts with GMPPA (IntAct/BioGRID/HPRD) [PMID 11082198, 16189514, 22863883, 22939629, 25416956, 26186194 and 5 more]; GOLPH3 (IntAct/BioGRID) [PMID 26186194, 28514442, 33961781]; HACL1 (BioGRID) [PMID 26186194]; HPF1 (BioGRID) [PMID 26344197]; HSPA8 (BioGRID) [PMID 32687490]; HSPD1 (BioGRID) [PMID 26344197]; JUP (BioGRID) [PMID 22863883]; KPTN (BioGRID) [PMID 33961781]; KRTAP19-6 (BioGRID) [PMID 33961781]; LMNA (BioGRID) [PMID 22863883]; MAX (BIND) [PMID 12808131]; MNAT1 (BioGRID) [PMID 33961781]; MPI (BioGRID) [PMID 26344197]; MTMR12 (BioGRID) [PMID 27432908]; MYC (BioGRID) [PMID 29467282]; OAT (BioGRID) [PMID 35831314]; PDE3A (BioGRID) [PMID 22863883]; PEDS1 (BioGRID) [PMID 26344197]; PEDS1-UBE2V1 (BioGRID) [PMID 26344197]; PI4K2B (IntAct/BioGRID) [PMID 26186194, 28514442, 33961781]; PNPO (BioGRID) [PMID 26344197]; POLR1C (IntAct/BioGRID) [PMID 32296183]; PRMT3 (IntAct/BioGRID) [PMID 26186194, 28514442, 33961781]; PRUNE1 (IntAct/BioGRID) [PMID 26186194, 28514442, 33961781]; PUSL1 (BioGRID) [PMID 26186194, 33961781].
GMPPB interacts with RANBP6 (BioGRID) [PMID 22863883]; RBM12 (BioGRID) [PMID 22863883]; RPN2 (BioGRID) [PMID 36168628]; SCLY (BioGRID) [PMID 26344197]; SH3GLB2 (BioGRID) [PMID 33961781]; TAF1 (BIND) [PMID 12808131]; TRIM28 (BioGRID) [PMID 29955894]; TRIM67 (BioGRID) [PMID 36215168]; TSC22D1 (IntAct) [PMID 17353931]; TUBB2B (BioGRID) [PMID 33961781]; TXNDC5 (IntAct/BioGRID) [PMID 25416956, 31515488]; UBE2V1 (BioGRID) [PMID 26344197]; USP47 (BioGRID) [PMID 22863883]; WDR1 (BioGRID) [PMID 26344197]; WDR82 (BioGRID) [PMID 26344197].